Organism: Caenorhabditis elegans
Source: TF2DNA, genes with a predicted binding site upstream (part 4 of 6)

Predicted targets, continued:
tric-1B.2, nbet-1, T25E12.6, rbbp-5, T28C6.7, F11C3.1, ZK354.8, W09C2.8, C09B7.2, mrps-18C, C42C1.3, sod-5, K01D12.9, lhfp-4, rbm-28, Y48G1C.12, sap-49, Y47D7A.6, cpt-1, Y110A2AL.10, F56H1.10, hxk-2, mnm-2, R11D1.3, C01B4.8,
pcs-1, srw-118, Y26D4A.5, mes-6, Y57G11B.3, F21A3.3, nlp-78, srbc-6, ugt-18, rab-1, F29D10.1, msd-3, C33D9.10, dmd-3, R74.8, let-767, F47D12.3, C06B8.3, ZC132.3, pad-2, srh-145, dhhc-8, W02D9.6, C14E2.11, famh-136,
K08H2.3, Y39G10AR.11, nep-16, acp-5, ubxn-5, F34H10.1, chil-27, W08F4.12, ZK512.10, dpy-31, glp-4, F59A2.5, ZK484.6, math-49, K09E2.2, C24A8.5, ZK1225.4, pkn-1, mstr-2, W10G11.1, F36H5.4, wago-2, fbf-2, D2007.2, VY10G11R.1,
obr-4, glb-22, C05E11.7, clec-95, C29F9.12, F55G11.8, F28B1.9, F27E5.3, F54H12.4, F42A9.9, srd-61, F23A7.8, san-1, srx-74, K02D10.2, prp-6, clec-46, nlp-9, F28E10.1, Y40B10B.1, mcm-3, oat-1, C25F9.2, Y52E8A.2, T10D4.14,
K08C9.5, ZK632.2, cdc-7, Y105C5B.15, F53F4.16, srd-47, rsd-2, E02H1.5, sel-10, exos-4.2, F48A9.1, T26C5.3, F38B2.6, C06E2.9, srx-22, F57G4.1, F35A5.8, gtnt-44, T12B3.3, C55A6.12, asp-13, knl-3, str-155, srxa-5, ilys-5,
R166.3, smrd-1, Y75B8A.13, Y80D3A.16, tlp-1, sid-2, nhr-171, lips-16, pals-25, acr-20, mctp-1, nspg-3, C37A5.5, vps-15, amt-3, nhr-28, acr-14, trpp-1, vps-32.1, C01B9.1, srv-22, Y53F4B.24, cin-4, dyf-13, F27C1.11,
Y15E3A.5, Y57G11C.8, ugt-21, B0336.13, ech-9, Y51H7C.7, sdz-20, mms-19, F59E11.5, W10C8.5, tag-89, lpd-2, zzz-1, tre-3, srj-10, C16B8.3, cnk-1, K07D4.6, xpb-1, cec-10, srv-24, C46C11.3, pgm-1, cha-1, T26G10.4,
mop-25.3, bgal-2, srd-36, his-48, unc-83, ntl-2.2, F16H6.5, F59F4.3, F26A3.7, F42G4.5, C17B7.3, bas-1, srz-75, C53B7.6, pms-2, ZK1307.4, ran-1, C08F11.2, T22B7.4, his-11, K02E10.7, F31A9.2, ufc-1, klf-3, C26F1.1,
B0410.3, R10A10.1, gly-8, gcc-2, sqv-2, irk-3, txdc-15, slmp-1, lido-1, ZK697.3, C31H2.3, fbxa-157, ttr-30, F56C9.10, ham-2, pitr-5, aqp-7, F20D6.10, ram-5, F43G6.4, vet-6, dhgd-1, nhr-183, znf-598, nssp-77,
rga-9, Y37E11AL.2, M02A10.1, F23H11.2, F16G10.9, rpl-22, lron-7, C26E6.12, gnrr-7, trpp-4, pigm-1, nstp-10, R160.4, col-96, nspb-4, ndua-13, F46F5.12, gmap-3, C42D4.18, B0244.4, tos-1, idh-1, ZK1053.4, Y4C6A.3, C54E4.1,
faxc-1, F09E5.8, mltn-13, ZK616.5, fbxc-50, T08G5.1, T07D10.3, F53C3.11, K06A9.3, F46F11.11, C37E2.3, fis-2, set-20, F15G9.2, pro-2, fbxb-96, ttbk-8.2, bath-36, C14A6.8, Y43F8B.3, tyr-4, mxl-2, C17H12.10, perm-4, dmd-8,
pqn-21, Y111B2A.27, lec-7, fbxb-13, vps-25, ntr-1, ndab-2, dml-1, Y58A7A.4, str-68, lys-4, K10G4.10, sydn-1, Y37F4.2, misc-1, F58H1.2, M110.9, E04A4.3, ttr-52, asp-9, F38B2.3, C37C3.10, cdk-7, zfh-2, C33A12.3,
F26A1.14, R01E6.2, nhr-109, mlt-9, msp-77, W05H7.2, R193.3, acs-11, K11H12.10, F23A7.4, Y71F9B.15, idh-2, col-56, K07A1.5, ssu-2, nsy-7, oac-17, nssp-18, rpl-10L, msp-56, kin-18, ugt-63, pqn-72, Y39B6A.13, str-172,
npp-6, F41C6.3, lntl-1, col-105, K11D2.4, F26A1.6, tsr-1, pitr-3, hpo-7, C24H12.11, nssp-53, Y41C4A.18, vep-2, srx-121, T20B3.1, C11D2.7, pssy-1, scav-6, C14E2.7, B0336.12, C33E10.8, alx-1, K07D4.5, vamp-7, F27E5.9,
lsm-3, mtcl-1, gtnt-28, kin-23, nhr-95, ZK105.1, B0244.11, nspa-3, C29G2.6, subs-4, R01E6.5, zip-10, F47H4.2, aex-5, R06F6.12, fip-7, ttbk-4, lin-29, Y105E8A.2, npr-31, nhr-227, C09G9.1, R07C3.13, cyk-4, AC8.12,
cul-3, damt-1, hat-1, F23F1.6, gst-38, ifc-1, oig-4, F43C11.10, skih-2, R52.6, F47B10.5, C54D10.3, C31C9.7, smf-3, orai-1, ZC581.7, F58B4.7, dbd-2, tmem-24, D1069.3, T06E6.10, his-53, cgt-3, fbxc-21, lido-12,
K12H6.4, C04E6.4, pus-1, srh-10, unc-63, gmeb-1, ina-1, sut-6, C15H9.4, srr-9, mrpl-16, dpsm-1, T23G11.4, F54C1.8, C09E8.1, col-58, best-19, F11A5.15, ddn-2, K03B8.14, F43E2.6, try-12, ints-11, C24D10.6, snx-27,
spp-18, Y51A2B.9, ins-38, srh-203, Y38C1AB.3, Y66D12A.13, spl-2, B0546.5, ZK1127.5, 21ur-15364, T01D1.4, goa-1, fbxa-206, trmt-6, kin-32, msp-78, K10B2.4, str-214, Y73B3A.10, F15B10.3, scl-18, add-1, tac-1, Y40B1A.2, fln-2,
spl-1, pitr-4, C53C11.2, prdx-2, npp-25, F54F12.2, cnp-3, atf-7, vps-8, F41C3.2, fbxa-106, ZK662.2, T01G5.7, W04E12.4, glct-5, T11F9.14, clec-31, F41D9.2, pde-3, C12D12.3, mps-4, W05H5.2, sre-12, srt-28, C16D2.1,
pals-20, F21A9.1, nurf-1, F35H10.6, eef-1A.1, D2062.4, F16G10.2, gtnt-48, rnf-5, F53B3.6, Y43F8B.7, dpy-28, R09F10.1, C13B4.1, Y18H1A.2, Y53F4B.10, K01B6.3, puf-4, snpc-1.4, F08G12.11, dhc-1, lab-2, F43C9.1, cct-3, ced-7,
Y41D4B.17, F27D9.7, C01G10.10, cest-2.1, hecd-1, Y82E9BR.8, let-23, T21C9.6, spp-10, dyf-17, npp-11, C13A10.1, Y59A8B.8, C56C10.11, Y43F8B.11, sulp-4, F23H11.5, vps-45, K12H4.5, dpy-3, C46E10.8, F46F5.1, F56C3.9, R07H5.9, oac-9,
clec-25, egl-20, T04B2.7, T23G4.2, F41G3.19, C01G5.3, sto-3, D2005.7, M163.7, jph-1, T19C4.5, gtnt-32, C45E5.3, nssp-84, rskn-2, F22F7.7, C08E8.2, K07C11.7, T05H10.8, W05B2.7, C47G2.4, M162.5, uaf-2, eri-12, acd-3,
Y55B1BL.1, fbxb-51, F16C3.4, F35G12.12, fbxa-150, mlk-1, C34C12.6, clec-116, clec-254, srj-1, let-526, T09F3.4, F13H10.6, fbxa-59, C25E10.16, prx-19, T21B10.3, R07B7.9, C10A4.9, Y67D8C.9, F36H5.12, nol-10, fip-1, srb-6, F29A7.3,
W05B10.6, pqn-71, gpx-7, srd-32, T22C8.6, F37C12.18, T14G8.3, ddx-10, F41H10.5, F54D5.23, irld-24, hex-3, cutl-13, mrps-25, F54B3.1, srg-1, mes-2, srw-21, str-44, ugt-49, T07D3.9, T07A9.12, F35H8.2, ule-5, pqn-51,
F55G11.6, amdh-1, C26B9.2, glct-2, R09A8.2, prmt-1, sulp-6, F46B6.10, T01G5.6, F40G12.11, ceh-83, C14A4.9, Y47D3A.32, tph-1, K09H9.9, M01E11.1, prx-5, F07E5.12, T05B9.2, F48G7.13, vps-37, chp-1, srh-120, nhr-254, str-27,
oac-56, W10D9.1, gst-29, Y37D8A.3, sec-10, cwp-2, F13A2.1, F36H12.3, R04B5.7, nhr-4, mdt-1.2, eral-1, F55A11.4, T20B12.4, Y18D10A.22, F22F1.3, mlc-6, nstp-9, F38H4.3, F59E11.2, ceh-16, C01B10.9, rpl-42, phip-1, sup-46,
vps-39, clec-222, ppm-1.D, tsp-13, Y46G5A.36, F40H3.1, srap-1, T14B4.3, C25E10.13, cox-5A, F26D11.4, W02G9.4, B0281.1, twk-12, srw-99, C24A8.6, F01D4.5, dnj-10, K09H11.11, K08E4.7, cnc-5, zipt-16, C34F11.5, gcy-1, fbxa-148,
H03G16.5, szy-4, pges-2, C48B4.13, ztf-30, H13N06.7, riok-3, syd-2, F35H8.1, F17B5.4, mtcu-2, T14E8.2, T05C12.11, D2005.1, C50F4.12, sgn-1, F07C3.16, F19B10.5, Y49F6C.2, mab-20, algn-5, dyf-6, dmsr-11, exh-1, lgc-23,
coh-1, col-93, polg-1, xbp-1, cdk-9, gpb-1, spe-36, C13A2.11, coq-6, mdt-15, K04G2.12, W09B7.1, skr-4, fbxa-201, Y75B8A.39, brf-1, Y71F9AL.6, R160.2, amx-2, his-3, htp-2, F17B5.8, numr-1, C06C3.7, Y69A2AL.2,
acr-19, Y75B8A.19, R08F11.7, gyf-1, nhr-246, W06A11.1, str-170, lron-10, gtf-2H3, hpk-1, F54D5.7, srt-36, bra-1, daf-1, sru-15, irld-45, Y9C2UA.2, C30G7.5, F26D2.15, dbd-18, ubc-18, R09H10.2, srx-16, emr-1, cest-31,
W05H9.3, ZK930.6, gtnt-6, mom-5, rbf-1, F39F10.5, dyf-11, clec-131, F41D3.7, snf-9, best-22, F11C7.7, Y41D4B.6, R05A10.4, C03B1.1, idpc-1, F44E5.5, ani-1, cnnm-3, fbxa-62, F20B6.9, C01G10.7, F30A10.11, afmd-1, C36B7.2,
Y57G7A.11, F33D4.4, zip-8, cdo-1, set-33, K08D8.3, oct-1, col-40, T22F7.1, C30E1.4, F23B12.1, F53B2.5, vwa-8, insc-1, mup-2, col-186, C46E10.9, W08A12.3, T22G5.1, nspg-7.2, ZK896.4, fbxc-34, ets-6, F16B12.1, nspg-1,
F26A1.3, anmt-2, ZC317.7, cyl-1, R06C7.6, F36D4.1, K11E4.1, W01A8.6, mtg-1, T03G11.9, C50D2.2, F59E12.1, F40E3.7, T05A7.11, sdha-1, cbl-1, cyp-33C2, T21B4.15, bre-2, lin-15B, W02H5.2, mlst-8, F29B9.7, cyk-3, cutl-16,
gpr-1, Y54G9A.9, pals-8, K10D11.2, R10F2.6, clp-8, rps-24, sdz-10, ZK1010.10, str-159, set-4, nhr-248, mpz-3, clec-96, tag-209, T11B7.2, C07A9.9, srd-23, C06E4.4, F56F11.1, col-122, ncap-1, Y71F9AR.2, gnrr-6, F35E2.8,
rig-1, hsp-16.41, shq-1, dod-19, T11F8.4, F43C11.8, srx-118, K07E3.2, Y43F11A.1, gmpr-1, nmy-3, Y48A6B.3, glb-4, W01C8.5, T23H2.3, R08H2.10, prhg-1, Y54E2A.8, C27C12.1, Y62F5A.9, dbn-1, Y37F4.5, ZK546.19, B0024.3, T21E8.5,
F28H6.7, men-1, spch-3, F14F9.8, smg-3, ppfr-4, ZK354.3, Y73B6BL.288, skr-14, K02E2.11, hsp-43, csr-1, ugt-59, F58D5.6, F07F6.2, F11A5.5, F49F1.5, col-148, dat-1, srsx-8, Y41E3.22, F42C5.9, M163.8, rpi-2, gbf-1,
wshc-5, srxa-14, bath-20, hcp-1, tba-6, C44C10.15, F20G2.3, sur-6, lelo-1, ZK154.5, F28H6.4, K07H8.11, nmad-1, delm-1, rps-23, zip-3, skr-15, Y95B8A.2, ulp-2, C53C7.3, JC8.4, F17H10.1, Y49G5B.1, F42H10.3, pax-3,
icd-1, srlf-30, timp-1, Y54F10AR.2, fbxa-118, F20D6.11, asb-2, mrpl-4, clec-19, mek-1, Y19D10A.4, srbc-3, F28C6.10, egl-27, bgnt-1.1, Y71A12B.11, eor-1, Y46G5A.18, ccch-3, pals-15, utp-20, R13D11.4, pgp-8, C25E10.4, fmo-2,
C39B5.10, atln-2, F17A9.4, T21D12.12, mif-1, ceh-24, folt-1, ify-1, abhd-11.1, gex-2, str-261, jbts-14, ZC416.2, Y37D8A.26, fbxb-90, Y70G10A.3, nhr-264, T07A5.1, ubr-5, C10A4.1, C25G4.3, lmd-5, mes-4, D1086.6, npa-1,
Y87G2A.2, Y44E3A.1, T21B10.4, fkh-6, C47F8.5, dpy-14, str-138, F23D12.11, irld-65, eat-6, nhr-35, pdf-2, ZK688.4, srh-128, F47E1.4, ztf-26, M01E5.4, clec-203, vab-9, C56A3.4, W06G6.2, mfsc-1, C39B5.6, frl-1, sre-50,
C27D6.11, drl-1, W09H1.1, C13A2.4, Y54G9A.5, VC27A7L.1, srg-11, K07A12.1, K09A9.6, cytb-5.1, dhrs-4, srxa-16, Y37H2A.1, hgo-1, col-144, F36F12.4, plpp-1.2, F55E10.1, F26C11.3, btb-5, C06B3.1, Y69E1A.1, Y52E8A.6, C24G6.8, T20D4.13,
set-8, F20B10.3, F54B11.8, pkc-3, clec-204, C52B9.8, M03B6.3, hach-1, H06I04.3, C10A4.10, Y14H12B.2, nhr-94, C17H12.6, math-4, C53A5.17, Y13C8A.1, srw-6, col-109, nhr-190, wah-1, ins-1, srsx-7, C50F2.2, Y41C4A.7, ubc-24,
tgt-1, K10G6.9, fipr-27, C14A4.6, B0496.2, F20A1.4, arg-1, mcm-3AP, C33H5.13, his-44, F17C11.4, mrps-15, apn-1, R04A9.3, mecr-2, idpp-1, cul-5, C25G6.3, atp-5, F20G2.5, nhr-34, F09F7.5, cif-1, Y45G5AM.9, F59A6.2,
agl-1, R10E11.9, ZK353.3, cyp-35A1, egc-3, Y53G8B.2, gcy-7, F47B8.3, fipr-16, K03H9.1, Y48B6A.10, D1005.5, twk-42, F20D1.3, K04H4.5, clec-5, srsx-16, T04G9.7, Y71A12B.25, K05B2.2, rpac-40, Y73C8B.1, cysl-1, F20H11.1, F55C9.14,
E04F6.9, C39E9.12, ift-81, acs-6, F53C3.4, col-8, Y116A8C.20, nssp-25, T26G10.1, srx-46, pax-2, T24D3.2, npp-14, Y43H11AL.1, R160.6, Y64G10A.1, ZC373.5, sru-12, ddl-3, R08A2.1, del-9, npr-24, R08C7.8, tkr-1, nhr-172,
Y54F10AL.1, F40G12.9, ntl-9, sptf-2, F53H4.2, mca-3, F44E7.12, garr-1, pat-9, syg-2, set-9, str-247, C13B7.6, C08E8.10, fbxa-21, slc-30A5, ZC132.8, F46C5.4, irld-49, srg-48, hlh-29, Y54E10A.17, C23H3.9, hpo-8, nuo-2,
egl-36, C54G10.1, T06G6.4, sqst-1, W04G3.7, egg-2, grsp-3, W04B5.2, Y53F4B.27, sri-24, ced-4, C02B8.1, gnrr-1, sst-20, srx-116, F09C12.2, F02H6.3, AH6.17, lin-35, F30A10.14, cyp-14A1, srx-85, K03B4.8, dhhc-10, F21D5.5,
tost-1, D1081.4, abu-11, eri-9, arl-1, K05F6.10, R08E3.3, C50C3.1, srlf-14, K02F6.4, Y11D7A.19, bag-1, frpr-11, R09E10.10, C46H11.1, klp-20, hda-2, Y59E1B.2, blos-4, rde-8, 21ur-11407, T09A12.1, C39B10.5, shc-3, srh-252,
lact-3, C50E3.5, F13E9.5, acr-6, Y48B6A.5, nhr-108, clec-84, Y25C1A.8, gst-30, F41G3.6, droe-8, K02C4.2, T16G1.13, F30F8.9, F16B12.6, E02H9.4, ckr-1, Y37A1A.4, his-14, oops-1, srw-136, srg-37, F26E4.4, lido-10, C50E3.15,
acs-23, ZK666.14, lido-9, C25H3.7, aexr-2, nhr-195, linc-121, algn-9, Y73C8C.12, Y51H7C.8, 6R55.2, pqn-27, C49C3.21, K12H6.10, C39F7.5, rpl-13A, spig-10, C32D5.7, VC5.2, F49E11.8, R01H2.7, C16C8.16, Y22D7AL.7, cpsf-1, dolk-1,
rpa-3, fbxa-3, irld-5, C18H7.14, mekk-3, ztf-25, mltn-6, F35G12.5, frpr-5, F10D11.2, F49E2.5, ZK353.5, dig-1, R03G8.1, srw-108, R10E4.6, F57C2.5, K10G4.15, atf-4, F53A3.1, Y71H2AM.25, F59A2.2, Y39A3CL.4, C41G7.15, hlh-11,
nemp-1, nhr-116, sca-1, Y39H10A.1, eat-5, ZC262.1, Y65A5A.1, clc-1, C36H8.1, acdh-2, cla-1, cdt-2, C27H2.2, F53H1.3, rps-3A, Y105E8A.32, gtnt-23, sir-2.2, srz-3, T28A11.18, F38B6.4, T26C5.4, fbxb-64, spe-10, T26A8.4,
F38A1.13, Y45F10B.12, pdr-1, Y38E10A.9, grl-2, glb-1, srh-8, R13A1.10, C33E10.10, Y37A1A.2, mtk-1, fbxa-2, thoc-2, flp-22, F47B8.13, pqn-59, tif-1A, nhr-14, glr-1, lin-61, C10C6.13, ZC239.20, osr-1, nuaf-3, obr-1,
F44B9.8, F41B5.1, F16H6.6, try-1, btb-3, W07B8.3, F20A1.6, slc-25A37, T16H12.9, nspg-13, F13B12.3, egl-2, mrpl-32, sld-2, swd-2.2, T28C6.10, sru-40, gpdh-1, F07A11.4, C29A12.22, C18D1.2, K10C3.5, crls-1, C32D5.14, nep-6,
asp-18, D2007.1, Y47D3A.21, nas-3, srp-1, C28C12.1, kbp-2, coa-3, C44B12.3, K11H12.8, cest-26, pho-9, ptr-22, F16C3.1, herd-1, F42A9.11, Y6G8.8, Y46C8AL.11, kin-35, W03F9.2, dsl-7, phg-1, K02A2.1, gcy-29, ZK1248.11,
C42C1.12, mks-2, W04G5.7, cox-11, ztf-9, gtnt-8, R04B5.5, srx-31, F44E2.4, idpb-3, col-13, nuc-1, Y32F6B.1, col-43, flp-25, F36H2.6, fog-2, fhod-1, tat-6, cls-2, F19B2.5, smz-2, H05C05.4, vab-15, Y45F10B.15,
dkf-1, F49D11.3, gbas-1, fozi-1, gcy-5, T24C4.2, mec-19, eps-8, T20B12.5, act-3, mogs-1, clec-70, smg-8, F10G7.5, srt-4, dcr-1, F43C11.6, F56A8.9, Y46B2A.3, T24A6.7, eif-3.G, tbx-37, K08E4.4, K08D12.8, srw-79,
trm-2A, fipr-10, prx-2, unc-122, fbxa-42, ZK616.1, tat-2, popl-7, R10D12.1, ZK218.5, C08F11.13, clec-134, vps-34, C47G2.3, R07G3.7, Y41D4B.1, lsy-2, krr-1, del-2, srd-49, nphp-1, T26F2.1, vps-26, Y59E9AL.5, gly-6,
spe-39, C26F1.3, F54D5.15, F46B6.9, aat-3, H14E04.2, fbxb-62, nsun-1, wdr-4, C07B5.8, F54F11.1, ZK973.4, mltn-2, fbxa-176, pmpl-1, F56C4.1, elli-1, famk-1, nssp-36, sand-1, W08F4.3, unc-52, srab-18, R03H10.4, sra-17,
srf-2, amn-1, cogc-8, idpp-8, B0416.11, srw-1, C16D9.8, ZC412.8, disl-2, glb-25, F49E10.2, T28A11.3, fbxc-3, dars-2, ZK1010.6, B0218.5, T12D8.5, fipr-12, R02C2.7, T11F9.1, ttr-28, snf-3, rps-26, C14A6.7, gdh-1,
F48F7.3, idpc-4, srbc-56, chaf-2, C54F6.16, F59A3.12, F56C9.3, nspb-6, T10C6.6, F54A3.2, unc-120, F58H10.1, kynu-1, F28C6.5, math-42, F52C6.4, Y60C6A.2, upb-1, F54D5.4, T03F7.7, ZK809.9, wrt-9, cut-6, sprr-2, nas-9,
msp-50, F09E5.3, F58A6.9, Y6B3B.1, W02B12.12, H12I13.6, F12F6.2, ugt-13, skr-18, F36D1.8, cdk-2, Y57A10A.13, srab-2, F54D5.5, F37A4.2, slc-36.3, hrpk-1, glb-8, Y41C4A.11, math-15, fog-1, unc-26, unc-43, aman-2, F33G12.6,
R08B4.3, alg-4, nhr-5, skr-9, twk-16, poml-1, F02E8.4, Y37F4.6, gst-43, F15B9.11, oac-23, srj-9, C25F9.10, dec-7, nhr-206, mrpl-17, his-39, irld-7, hmit-1.1, met-1, snpc-1.3, F11D5.1, Y54G2A.50, bath-46, pgp-13,
nhr-43, fbxc-22, nas-18, asd-2, sig-7, gst-9, chil-18, ncl-1, swsn-6, B0273.115, F53A9.3, math-17, ints-5, cnc-1, dac-1, hda-4, srw-40, Y50E8A.11, eef-1B.1, ntr-2, cyp-35B3, nhr-210, C04F6.7, Y46G5A.20, srh-57,
F48G7.8, C45B11.9, ttr-6, fbxa-211, F25E5.1, Y71G12B.25, spin-4, gfi-1, faah-5, srh-279, hyls-1, sre-15, ins-27, C28G1.6, M02B7.7, acs-4, Y43B11AL.1, semi-1, str-207, pgap-2, F39F10.2, ZK1240.9, W03A5.4, aat-2, chd-3,
F56G4.6, Y48G8AL.12, C28H8.5, F23D12.7, K11D12.7, Y73B6BL.37, F27B3.8, grd-9, pha-1, fbxa-104, C24B5.4, srw-42, Y119C1B.3, Y52D5A.1, srz-104, mbf-1, pcp-2, M03A1.3, F37B4.10, str-253, F26F12.3, T09B4.4, srz-24, srr-7, grk-2,
F41F3.3, mdt-26, C18A3.7, lron-5, R08C7.5, B0198.2, pho-8, K08H2.4, K04C1.5, F36H9.4, alh-3, C32D5.12, C37A5.3, ccch-2, klp-7, F10A3.12, dhs-7, acs-14, F11A5.9, adt-1, C28G1.10, glb-19, F01E11.17, B0393.4, pie-1,
gon-4, Y106G6E.8, msp-40, ndua-2, fbxb-111, gst-17, slc-28.1, T08G3.7, vps-4, pold-2, F22H10.1, F42G10.1, rpy-1, sip-1, rps-2, glrx-10, fbxc-20, skr-17, sly-1, xpf-1, ZC434.3, T25B6.3, H20E11.1, R74.7, apx-1,
lido-4, ugt-26, fkb-4, bltp-3B, arrd-14, T28H11.8, twk-8, fkh-3, deps-1, Y66D12A.19, oac-13, ZK185.1, dach-1, coh-4, linc-1, W02H5.12, F43H9.3, B0025.5, srw-72, F57C12.6, txt-11, F46F5.16, hum-8, cdh-3, snrp-40.2,
C51E3.6, T19A6.1, Y50D4C.5, Y48G1C.6, fbxa-168, chtb-2, nst-1, mrps-18.C, C30G4.2, T05H4.3, K10C2.2, taf-8, Y92H12BR.4, F31F7.1, K09H9.1, C37A5.7, srh-139, srt-7, rae-1, K09E9.3, hpl-2, daf-10, scl-12, H31B20.1, hst-2,
K09C6.9, F08G2.4, vha-10, F15A4.5, Y19D10B.4, C32H11.4, unc-54, fbxa-16, ani-2, srm-2, Y105C5A.1270, dpf-3, rad-50, T18D3.9, chw-1, F41H8.1, stam-1, cep-1, mpz-5, F35E8.9, Y54E5A.5, trx-2, acc-2, srx-5, bmy-1,
ZK1010.5, F47D12.7, golg-5, srz-101, tnsl-1, D1079.1, usp28, mex-3, C54E10.7, str-73, C49H3.12, F10C2.7, clec-97, ppk-1, Y69H2.7, sdz-6, Y18H1A.9, C25F9.6, ltah-1.2, W05F2.8, srw-129, clec-80, clec-258, Y43F8B.18, ncs-4,
clec-182, AH10.2, F39E9.1, crtc-1, C05C10.5, tbx-11, imph-1, T09F3.5, str-31, parn-1, C36B7.5, klc-1, F34H10.4, Y119D3B.14, F36D1.12, Y69A2AR.28, col-157, lhgd-1, ZK757.1, znf-207, F47B3.3, srab-12, T07D4.5, end-3, cal-4,
nhr-207, nlp-25, mpz-1, cpt-6, F41C3.1, sbsp-1, F53E10.3, ZK673.5, paf-2, srw-15, Y32G9A.2, npp-1, C25A1.1, znf-782, C18E9.8, str-156, rpom-1, F28C1.3, wshc-4, lin-39, epg-9, ZC412.10, ikb-1, W04D2.4, srlf-12,
tag-342, srt-70, K05C4.9, CC8.2, fipr-8, Y32G9A.13, M70.5, dsl-6, F46B3.15, sre-22, tsp-20, C08G5.7, F14F9.6, F32A7.8, wdr-5.2, spin-1, C25F9.11, kin-15, abt-2, wdr-46, Y45F10D.16, M01F1.9, ZK228.4, C33F10.1, Y87G2A.25,
fbxa-213, W06G6.15, ifd-1, set-5, clec-22, hmp-2, C26C6.10, metl-5, C02F4.4, srj-37, far-6, F56D6.13, R03G5.6, ZK896.5, pals-10, W01H2.2, him-4, cbp-1, T05B4.10, pgap-1, T11G6.5, vps-33.1, C08F8.3, Y39E4A.1, fkb-7,
math-45, T09B9.1, C17A2.3, clec-157, Y9C12A.1, W08G11.3, fbxb-10, R07E3.7, mask-1, aak-1, col-116, npr-23, C54G6.3, srh-248, Y54G2A.41, F56C3.1, F27C1.4, C55C2.4, Y56A3A.6, srg-56, K01D12.5, grl-14, C54G4.5, M04F3.5, nonu-1,
F35H8.12, Y22D7AL.4, T04F3.1, T05C12.9, W01D2.6, clec-69, C27F2.4, C16B8.2, oac-49, spe-51, B0365.9, F58F9.3, daf-41, C51E3.10, srm-1, pept-1, srbc-2, memo-1, Y82E9BL.6, fbxa-35, mdt-22, C42C1.6, Y113G7B.12, sru-42, dlc-2,
Y65B4BL.7, aex-1, R148.4, C17H12.8, W03B1.3, ndx-2, ttc-4, mrt-1, F55A4.4, ZK180.6, npr-29, pde-4, nspb-5, ttr-10, str-149, C55C3.3, R09E10.8, Y38H6C.9, srbc-57, C27D9.1, K11H12.9, ceh-60, C49C3.10, haf-3, sra-13,
K01D12.8, air-2, C34F11.2, C30G12.6, clec-137, T08D2.4, F18G5.1, F58F9.11, ivd-1, ZC328.5, ssq-3, M04D8.8, F21D9.1, cpg-3, sre-29, cdh-5, ocr-3, dao-6, W07G4.8, ZK470.2, ugt-1, Y82E9BR.1, Y71G12B.10, srlf-29, rab-35,
F45F2.9, gly-4, clec-122, trd-1, F54G2.2, C28F5.4, F44E2.8, Y61B8A.6, F59H6.14, gkow-1, F33D11.2, K10D11.7, laat-1, R06C1.6, F58H7.1, gldr-2, gld-2, rei-1, endu-1, W03F8.4, sri-63, fbxc-8, twk-46, F41E6.15, Y55F3BR.1,
F08A7.1, fbxb-76, R04E5.8, kal-1, F21E9.6, srab-16, piga-1, epg-8, K03H1.13, cat-4, fbxa-98, his-34, srh-209, T23E1.2, spp-12, ceh-57, uba-5, K11H3.8, K12C11.7, F08G5.3, gtnt-34, C06A5.2, nft-1, paa-1, lec-1,
sra-37, nfm-1, abf-3, F01D5.5, T09F5.20, gly-12, C09F5.1, fbxa-145, spe-21, fbxa-5, sgk-1, flp-9, fbn-1, ari-2, C29G2.2, F40G12.5, lgc-20, M03B6.4, pqn-8, Y37E11AL.5, nadk-2, F23B12.4, K08D8.9, srh-138, ipgm-1,
mrpl-11, usp-33, cpr-5, K10H10.6, sym-4, K09D9.3, chil-4, F36G3.3, Y106G6H.1, sri-13, srv-31, F21C10.9, Y27F2A.11, srsx-19, arp-1, madf-5, lron-8, hsp-4, emb-5, nlr-1, C55A1.11, T13B5.9, his-71, gpa-13, mpst-3,
T26H8.5, chpf-1, C18H2.4, gst-39, tbc-9, EGAP5.1, nspa-6, F37B12.1, T24F1.7, C09H5.1, dss-1, athp-1, srh-195, C02F5.13, srx-120, tdpo-1, Y66D12A.10, C44H4.8, K06A1.2, F10C2.3, T22F3.10, ola-1, Y20F4.8, srt-23, col-46,
C55B7.10, srx-55, inx-15, mdt-4, ads-1, irld-19, sas-1, mrpl-22, msp-74, C05C12.1, F56B3.4, ZK418.5, car-1, T05A12.3, F55A11.8, F08B6.1, cld-1, C40H1.7, srbc-58, F29A7.5, M142.5, F59B2.9, F53F4.12, F59A7.12, frm-4,
T12G3.2, mig-17, Y104H12D.2, F59A1.16, asic-2, gst-23, cht-5, srg-67, klp-18, rbmx-2, col-115, Y66D12A.1, C07A9.13, dop-4, mrpl-9, lin-41, T26E3.7, ZK892.3, snr-5, srw-67, sek-6, F14D2.15, tgn-38, pud-1.1, cpg-22,
Y56A3A.28, Y39F10A.3, F26C11.4, F32D8.2, T19B10.2, smn-1, T28F12.1, srg-58, T02C1.2, pyc-1, abf-5, lrk-1, C39D10.7, W02D9.2, sem-4, ZK1248.15, F47B8.4, srj-57, T12D8.9, acs-3, ndc-80, unc-46, hil-2, ergi-1, Y17G9B.8,
klp-3, Y51H4A.938, jmjd-5, T05E12.6, F40F8.12, rrsr-1, tag-266, col-165, rpl-37A, C16C8.4, F28A10.9, czw-1, F49F1.14, ZC317.6, srd-56, hrde-1, dyf-5, gpa-3, irld-15, ccep-290, Y73F8A.14, efl-3, ttr-55, F31F7.3, K08D10.11,
snap-1, dod-20, bbs-5, C24H11.2, Y39B6A.43, nlp-18, sri-33, T08B2.12, epg-7, lonp-1, F58G6.7, T07C4.12, srbc-7, srt-19, F14D2.5, C09F12.2, srw-90, ttll-11, W01B6.5, M01E5.1, dnc-6, ccg-1, aat-4, W04A8.1, R06A10.4,
R04A9.9, Y36E3A.2, ugt-4, F16F9.4, ZK616.2, srh-132, C18D4.4, Y64G10A.2, ZK1055.4, Y102A11A.3, farl-11, Y37E11B.6, amph-1, ceh-30, scl-17, timm-17B.1, mmcm-1, ZK105.6, Y37E11AL.1, mec-6, B0507.6, T05H4.15, hex-5, zip-11, F48A11.2,
Y53C12B.7, T20D4.10, F33C8.2, acs-16, aco-2, K02F6.3, Y49A3A.3, F02H6.6, M163.6, C06E4.1, bar-1, F11A10.5, srx-90, unc-16, F15E6.5, catp-1, M03E7.1, C05B5.11, fbxa-77, hmg-5, ZK112.4, tag-267, gon-1, K09B11.4, Y32F6A.5,
F52B11.5, chup-1, spe-17, tag-307, F54D8.6, smg-7, dhp-2, srh-268, mutd-1, F35A5.5, B0563.7, srh-55, ttr-27, Y7A5A.2, W02B3.7, sec-23, F16G10.1, F36H12.16, cdc-25.3, nhr-111, str-140, C06C3.12, sars-1, nish-1, C55B7.11,
C16C8.14, srlf-27, ears-1, cdc-25.1, F13B6.1, ZK1321.1, srt-24, fbxc-54, die-1, clec-101, E02C12.11, K01A2.5, F45G2.7, aptf-2, gst-16, irld-43, clh-4, lias-1, egl-47, F41D3.11, F17C8.6, ndub-7, C55C3.4, rcor-1, W03C9.8,
Y6D1A.2, acl-3, srw-103, F53F1.2, tmem-39, ZC449.4, idpp-15, F02E11.4, W03G1.5, stn-1, rec-1, ZK686.2, Y54G2A.11, D1007.3, sago-1, F38E11.9, lgc-49, xrn-2, gos-28, F17E9.16, F58A6.5, T02C5.1, frpr-7, C24A3.2, efhc-1,
ins-33, epac-1, R04F11.2, Y20C6A.4, srh-122, let-99, ndx-3, Y105C5B.5, R12C12.9, fat-7, gly-19, B0545.4, ins-15, T09E11.12, Y57G11C.21, Y9C2UA.1, F17E9.3, F46H5.5, ptr-18, soem-1, F35E8.7, Y55B1AL.1, C12D5.4, exoc-8, Y50F7A.2,
sre-34, W04A8.2, dot-1.5, rme-1, F38E9.1, dnj-26, Y41C4A.22, gtnt-10, F53F8.3, snf-10, sra-35, kin-2, gst-40, cyn-2, T13C5.2, gst-18, rpi-1, gld-4, gar-2, T12F5.2, tbx-8, fbxc-26, ver-4, mrp-6, mrpl-53,
srj-6, dbd-14, ZC239.2, irld-23, osta-1, C47D12.5, far-1, tba-4, Y54G2A.32, K11C4.1, Y56A3A.2, ribo-1, qua-1, rol-3, exos-7, tub-2, Y1A5A.2, F02H6.2, Y59H11AM.4, idpp-14, C40H5.2, C11D2.3, F38B2.2, srd-59, fat-3,
gut-2, Y17G7B.22, cyp-31A3, F33A8.4, gtnt-38, wrt-1, ints-9, efhd-1, F55A11.1, str-129, Y67D8C.4, asps-1, F56B3.11, tin-9.1, melo-1, fbxc-55, ddx-46, tba-9, asp-5, K10H10.9, gst-32, dim-1, kle-2, K10G9.2, F38C2.4,
T14G11.1, F52E1.3, F25H5.7, F34D10.8, F23D12.8, srh-255, orc-2, cogc-4, srt-25, F42G4.6, ttll-15, srw-35, sru-18, B0310.1, B0250.7, Y46E12A.2, srxa-11, pqn-91, unc-38, Y81G3A.4, R05G6.10, acbp-8, Y57A10A.5, F26F2.10, sri-28,
F53F4.2, C31B8.1, slfl-5, col-151, F01G10.9, T08D2.2, R12B2.6, ZC15.5, chil-24, ceh-100, ogt-1, W06B4.1, idpb-1, C56G2.15, T03E6.9, rol-6, smex-2, pmp-2, nccd-1, dph-1, M01B2.8, C17C3.9, F09C6.10, dhc-3, srh-42,
R12B2.7, affl-2, Y116A8C.25, ldp-1, rig-6, nssp-22, vnut-1, lipl-1, sars-2, Y106G6E.4, fbxb-19, 21ur-14258, ZK1055.5, W04B5.6, nmy-1, sphk-1, Y32B12B.8, F52H3.6, unc-73, fau-1, mpst-1, C17G1.14, riok-1, irld-32, nlp-50,
npp-5, F49H6.8, srd-30, prmt-4, srd-50, csa-1, H25K10.4, dpy-8, F16G10.14, unc-105, ZK354.9, Y22D7AL.11, ZC404.2, irld-16, srj-19, Y73B6A.2, nfx-1, T04A8.7, W03F9.4, ZK1127.6, Y75B8A.44, snu-23, F48B9.3, spp-23, arp-11,
lin-17, Y67D8C.1, fars-1, K07A12.8, H14A12.5, ZK1307.3, ZC13.2, F28B1.2, C17B7.2, C31H1.2, sru-19, fipr-28, str-134, idpp-16, F25B5.3, D2092.4, rpb-7, Y71G12B.23, gst-28, bath-30, C28D4.8, F33H2.6, B0244.6, T15B7.10, fbxc-25,
nfyc-1, F21F3.7, pde-5, clec-257, F55B11.7, idpa-1, npr-37, tbc-16, try-16, C14A11.6, ZK783.6, tpan-1, C01G5.4, ugtp-1, agt-1, H41C03.2, K09C6.3, pak-1, srbc-38, Y79H2A.3, C56E6.9, K07B1.4, E01A2.8, spe-6, EEED8.13,
T14G12.6, ehn-3, kat-1, F09G2.8, nlp-41, ZC404.15, F58F9.9, sams-5, cutl-14, R05H5.3, fem-2, F45E4.18, ZK39.10, K08B12.3, col-41, F43G9.8, F59B10.3, Y51A2D.1, F09G2.2, K02F3.2, Y68A4B.3, tba-5, B0334.13, R05A10.2, gadr-1

Transcription factor: blmp-1 (B lymphocyte-induced maturation protein 1 homolog)
